Organism: Homo sapiens
Source: GeneSigDB
Tissue: Ovarian
Study organism: Human
Platform: Custom cDNA Array
Source paper: PMID 16969345, Table2Malignant1

Genes (14):
OPCML LYPD1 SLPI STK4 PAX8 GALNT3 CDH1 CFB FGF18 TSPAN1 HOXB2 ELF3 NAPSA RAMP3

Signature: Ovarian_Biade06_16genes_Malignant
Table 2 Genes upregulated and associated with group II (Malignant cluster) as determined by hierarchical clustering
